Organism: Bos taurus
Source: Gene Ontology annotations
Aspect: biological process
Evidence codes: IEA electronic annotation; ISS sequence or structural similarity

Genes annotated directly (2):
- MGST1: involved in, IEA
- NHERF1 (NHERF family PDZ scaffold protein 1): involved in, ISS; IEA

Further genes annotated to more specific terms (5):
ABCC1 ABCC5 GJA1 SLC25A39 SLC25A40

GO term: glutathione transport
The directed movement of glutathione, the tripeptide glutamylcysteinylglycine, into, out of or within a cell, or between cells, by means of some agent such as a transporter or pore.
Identifier: GO:0034635
Parent terms: is a tripeptide transport; is a modified amino acid transport; is a sulfur compound transport
Child terms with annotated genes: glutathione transmembrane transport (5)
